microRNA set: RNA polymerase I cis-regulatory region sequence-specific DNA binding (GO:0001165)
Species: Mus musculus
Database: miEAA, GO Annotations indirect mature

microRNAs (20):
- mmu-miR-17-5p
- mmu-miR-181a-5p
- mmu-miR-207
- mmu-miR-210-3p
- mmu-miR-342-3p
- mmu-miR-344g-3p
- mmu-miR-3473c
- mmu-miR-377-3p
- mmu-miR-466d-5p
- mmu-miR-466h-5p
- mmu-miR-466i-5p
- mmu-miR-466j
- mmu-miR-466k
- mmu-miR-466l-5p
- mmu-miR-466m-5p
- mmu-miR-466n-5p
- mmu-miR-484
- mmu-miR-669h-3p
- mmu-miR-669k-3p
- mmu-miR-669m-5p
